Organism: Homo sapiens
Source: Enrichr library Rummagene signatures
Set type: gene sets mined from supplementary tables of open-access papers
Resource: https://rummagene.com/

Labelled up (10):
BRCA1, ECT2, FOXM1, KIF23, MAD2L1, MCM3, MELK, MSH6, RAD21, TYMS

Gene set: PMC5752532-oncotarget-08-109436-s005.xlsx-Up-Cancer Research
Study: PMC5752532
